# inositol phosphate biosynthetic process

Organism: Xenopus tropicalis
Source: Gene Ontology annotations
Aspect: biological process
Evidence codes: IBA biological aspect of ancestor; IEA electronic annotation

The chemical reactions and pathways resulting in the formation of an inositol phosphate, 1,2,3,4,5,6-cyclohexanehexol, with one or more phosphate groups attached.

Genes annotated directly (2):
- ippk (inositol-pentakisphosphate 2-kinase): involved in, IBA
- ppip5k2 (diphosphoinositol pentakisphosphate kinase 2): involved in, IBA

Genes annotated directly: acts upstream of or within, IEA | involved in, IBA (7):
itpkc ipmk ip6k2 ip6k1 LOC100491113 itpka itpkb

Identifier: GO:0032958
Synonyms: inositol phosphate anabolism; inositol phosphate biosynthesis; inositol phosphate formation; inositol phosphate synthesis
Parent terms: is a inositol phosphate metabolic process; is a polyol biosynthetic process; is a organophosphate biosynthetic process
